Disease: oculocutaneous albinism
Species: Xenopus laevis
Database: Alliance of Genome Resources disease annotations
Description: A syndrome characterized by abnormal pigmentation of the skin, hair and eyes.
Identifier: DOID:0050632
Synonyms: tyrosinase-negative albinism; tyrosinase-positive albinism; yellow mutant albinism
Parent terms: is a autosomal recessive disease; is a syndrome; is a Albinism
Child terms with annotated genes: Tietz syndrome (2); Nonsyndromic Oculocutaneous Albinism (11); Syndromic Oculocutaneous Albinism (19)
Evidence codes: IEA electronic annotation

Associated genes (7):
- dct.L (dopachrome tautomerase L homeolog): implicated via orthology, IEA based on DCT (Hsa)
- hps1.S (HPS1, biogenesis of lysosomal organelles complex 3 subunit 1 S homeolog): implicated via orthology, IEA based on HPS1 (Hsa)
- oca2.L (oculocutaneous albinism II L homeolog): implicated via orthology, IEA based on OCA2 (Hsa)
- tyr.L (tyrosinase L homeolog): implicated via orthology, IEA based on TYR (Hsa)
- tyr.S (tyrosinase S homeolog): implicated via orthology, IEA based on TYR (Hsa)
- tyrp1.L (tyrosinase-related protein 1 L homeolog): implicated via orthology, IEA based on TYRP1 (Hsa)
- tyrp1.S (tyrosinase-related protein 1 S homeolog): implicated via orthology, IEA based on TYRP1 (Hsa)

Further genes annotated to more specific terms (26):
- slc45a2.L (solute carrier family 45 member 2 L homeolog)
- bloc1s5.L (biogenesis of lysosomal organelles complex 1 subunit 5 L homeolog)
- hps3.L (HPS3, biogenesis of lysosomal organelles complex 2 subunit 1 L homeolog)
- ap3d1.L (adaptor related protein complex 3 subunit delta 1 L homeolog)
- mitf.L (melanocyte inducing transcription factor L homeolog)
- ap3b1.L (adaptor related protein complex 3 subunit beta 1 L homeolog)
- slc24a5.L (solute carrier family 24 member 5 L homeolog)
- cxcr4.S (C-X-C motif chemokine receptor 4 S homeolog)
- ap3d1.S (adaptor related protein complex 3 subunit delta 1 S homeolog)
- lrmda.L (leucine rich melanocyte differentiation associated L homeolog)
- ccl5.S (chemokine (C-C motif) ligand 5 S homeolog)
- hps5.L (Hermansky-Pudlak syndrome 5 L homeolog)
- bloc1s3.L (biogenesis of lysosomal organelles complex-1, subunit 3 L homeolog)
- hps4.L (HPS4, biogenesis of lysosomal organelles complex 3 subunit 2 L homeolog)
- bloc1s6.L (biogenesis of lysosomal organelles complex-1, subunit 6, pallidin L homeolog)
- mc1r.S (melanocortin 1 receptor S homeolog)
- slc24a5.S (solute carrier family 24 member 5 S homeolog)
- hps6.L (HPS6, biogenesis of lysosomal organelles complex 2 subunit 3 L homeolog)
- bloc1s6.S (biogenesis of lysosomal organelles complex-1, subunit 6, pallidin S homeolog)
- dtnbp1.L (dystrobrevin binding protein 1 L homeolog)
- cxcr4.L (C-X-C motif chemokine receptor 4 L homeolog)
- dtnbp1.S (dystrobrevin binding protein 1 S homeolog)
- mc1r.L (melanocortin 1 receptor L homeolog)
- ccl5.L (chemokine (C-C motif) ligand 5 L homeolog)
- mitf.S (melanocyte inducing transcription factor S homeolog)
- lyst.L (lysosomal trafficking regulator L homeolog)
